Organism: Homo sapiens
Source: Enrichr library Rare Diseases GeneRIF Gene Lists
Set type: genes associated with a disease
Resource: https://www.ncbi.nlm.nih.gov/gene/about-generif

Genes (249):
ABCB1, ABCC3, ABCC6, ABCG1, ACAN, ACE, ACE2, ACO1, ADAM10, ADORA2B, AGER, AHR, AKAP13, AKT1, AKT2, ANK1, ANXA2, AOC3, APOE, APOH, ARHGEF3, ATP13A2, ATP5F1A, AURKB, AXL,
BDNF, BMPR2, BNC2, BRAF, BTNL2, C19orf12, C3, CACNA1G, CACNA1H, CALM3, CAT, CCDC141, CCN1, CD44, CDKN1A, CEACAM5, CELSR2, CFTR, CHD7, CLOCK, COL1A1, COL4A2, COMT, COX4I1, CPA1,
CREM, CSF3R, CTLA4, CTNNB1, CTSG, CXCL13, CXCL16, CXCL8, CYP17A1, CYP1A1, CYP24A1, DAAM1, DLK1, DNM1L, DNMT1, DYRK1A, ECRG4, EDN1, EIF2AK4, EP300, ERVK-6, F10, F11, FAM20C, FAS,
FASLG, FBLN5, FCGR2A, FCN2, FGF12, FGFR3, FMR1, FNDC5, FOXP3, GBA1, GDF15, GDF5, GGH, GHR, GHRHR, GJA4, GJB2, GNRHR, GSTP1, H2BW1, HDAC4, HIF1A, HLA-DQA1, HLA-DRB1, HMOX1,
HRC, IFNG, IL10, IL13, IL17A, IL18, IL1B, IL25, IL2RA, IL2RB, IL2RG, IL38, IL4R, IL6, IRF6, KCNK3, KCNK9, LIG4, LOXL1, LOXL2, LRP1, LRRK2, MAGEA9, MAGI1, MAP3K1,
MAPK7, MAPK8, MBL2, MECP2, MEIS1, MIF, MIR124-1, MIR142, MIR148A, MIR16-1, MIR185, MIR200B, MIR27A, MIR29A, MIR29C, MIR30A, MIR424, MIR4300, MIR4306, MIR449B, MIR503, MIRLET7B, MKRN3, MLH1, MMP2,
MMP9, MSH4, MTHFR, MTOR, MUC5B, MYC, MYOM3, NAT2, NFATC1, NLRP3, NOS3, NOX1, NOX4, NPHS1, NPHS2, NR1I2, NR4A2, NTRK2, NUP107, P2RX3, P2RY2, PALM2AKAP2, PANK2, PARK7, PAX1,
PDCD1, PDGFRB, PDHA1, PGF, PITX3, PLA2R1, PLCE1, PNPLA2, PON1, POSTN, PPM1D, PRKN, PRM1, PRM2, PRSS1, PTEN, PTPA, PTPRQ, RTKN2, S100A4, SATB2, SCN5A, SERPINE1, SFTPD, SH3PXD2B,
SHOX, SIAE, SIRT1, SIRT3, SIRT7, SLC11A2, SLC20A2, SLC22A12, SLC2A9, SLC34A1, SLCO2A1, SMAD2, SMAD3, SNCA, SPINK1, SULT1A1, TEAD1, TERT, TET1, TF, TGFB1, THBD, THBS1, THSD7A, TIA1,
TIMP4, TLR4, TMC1, TMPRSS4, TNF, TNFAIP3, TNFRSF11B, TNFRSF13B, TNFSF10, TNFSF13B, TNIK, TNNI3K, TP53, TRPV1, TTR, TTTY2, VDAC3, VDR, VEGFA, VIM, WT1, WWTR1, YAP1, ZBTB17

Gene list: Hypertrophic osteoarthropathy primary or idiopathic
